# DNA polymerase processivity factor activity

Organism: Candidozyma auris
Source: Gene Ontology annotations
Aspect: molecular function
Evidence codes: IEA electronic annotation

An enzyme regulator activity that increases the processivity of polymerization by DNA polymerase, by allowing the polymerase to move rapidly along DNA while remaining topologically bound to it.

Genes annotated directly (3):
- B9J08_004714: enables, IEA
- CJI97_005323: enables, IEA
- CJI97_004737: enables, IEA

Identifier: GO:0030337
Synonyms: processivity clamp
Parent terms: is a enzyme activator activity
